Organism: Danio rerio
Source: ZFIN single-gene phenotypes, by affected structure or process
Aspect: biological process
Further genes annotated only to more specific terms: 489

Genes whose perturbation gives this phenotype (132):
- acana (aggrecan a): (disrupted) WT + CRISPR1-acana ZDB-PUB-171008-3; (disrupted) WT + MO2-acana ZDB-PUB-171008-3
- ackr3b (atypical chemokine receptor 3b): (disrupted) WT + MO1-ackr3b + MO2-ackr3b ZDB-PUB-071001-17
- adap2 (ArfGAP with dual PH domains 2): (disrupted) s843Tg; sd2Tg + MO1-adap2 ZDB-PUB-140513-180
- agap2 (ArfGAP with GTPase domain, ankyrin repeat and PH domain 2): (process quality) twu34Tg + MO1-agap2 + MO2-agap2 ZDB-PUB-170214-207
- apln (apelin): (disrupted) WT + MO1-apln + MO4-tp53 ZDB-PUB-070310-8; (disrupted) WT + MO1-apln ZDB-PUB-070310-8
- aplnrb (apelin receptor b): (disrupted) aplnrb<s608/s608> ZDB-PUB-070310-9; (disrupted) WT + MO2-aplnrb ZDB-PUB-070310-9
- asb2b (ankyrin repeat and SOCS box containing 2b): (disrupted) WT + MO1-asb2b ZDB-PUB-211201-6; (disrupted) WT + MO2-asb2b ZDB-PUB-211201-6
- cc2d1a (coiled-coil and C2 domain containing 1A): (disrupted) cc2d1a<phk1/+> ZDB-PUB-201120-142
- cep128 (centrosomal protein 128): (disrupted) AB/TL + MO1-cep128 ZDB-PUB-180308-6
- ctr9 (CTR9 component of Paf1/RNA polymerase II complex): (disrupted) WT + MO1-ctr9 ZDB-PUB-070907-8
- dicer1 (dicer 1, ribonuclease III): (disrupted) dicer1<hu715/hu715> ZDB-PUB-110701-1
- eaf1 (ELL associated factor 1): (disrupted) AB + MO1-eaf1 ZDB-PUB-090424-17
- eaf2 (ELL associated factor 2): (disrupted) AB + MO1-eaf2 ZDB-PUB-090424-17
- eef1a2 (eukaryotic translation elongation factor 1 alpha 2): (disrupted) WT + MO2-eef1a2 ZDB-PUB-170916-10; (disrupted) WT + MO1-eef1a2 ZDB-PUB-170916-10
- ezh2 (enhancer of zeste 2 polycomb repressive complex 2 subunit): (process quality) ezh2<hu5670/hu5670> ZDB-PUB-160506-10; (process quality) ezh2<hu5670/hu5670>; twu34Tg ZDB-PUB-160506-10
- fabp3: (process quality) WT + MO1-fabp3 ZDB-PUB-130722-4
- fer1l6 (fer-1 like family member 6): (process quality) WT + MO1-fer1l6 ZDB-PUB-181206-11; (delayed) WT + MO1-fer1l6 ZDB-PUB-181206-11
- fgf4 (fibroblast growth factor 4): (disrupted) WT + MO3-fgf4 ZDB-PUB-090616-6
- fgf8a (fibroblast growth factor 8a): (disrupted) fgf8a<ti282a/ti282a>; f2Tg ZDB-PUB-080722-27; (process quality) fgf8a<ti282a/ti282a> ZDB-PUB-000104-3
- gata6 (GATA binding protein 6): (disrupted) gata6<wcm7/wcm7> ZDB-PUB-200626-2
- gdf3 (growth differentiation factor 3): (disrupted) AB + MO2-gdf3 ZDB-PUB-120529-17
- gjd6 (gap junction protein delta 6): (disrupted) gjd6<jk65/jk65> (TL) ZDB-PUB-080326-9
- grk3 (G protein-coupled receptor kinase 3): (disrupted) AB + MO2-grk3 ZDB-PUB-090616-35; (disrupted) WT + MO1-grk3 ZDB-PUB-140812-18
- grk5 (G protein-coupled receptor kinase 5): (disrupted) WT + MO1-grk5 ZDB-PUB-140812-18
- hand2: (disrupted) AB + MO2-hand2 ZDB-PUB-090720-3
- hmgcrb (3-hydroxy-3-methylglutaryl-CoA reductase b): (disrupted) WT + MO1-hmgcrb ZDB-PUB-070212-31; (delayed) hmgcrb<s617/s617>; twu34Tg ZDB-PUB-070212-31
- hspb7 (heat shock protein family B (small) member 7): (disrupted) twu34Tg + MO1-hspb7 ZDB-PUB-180115-2
- isl1a (ISL LIM homeobox 1a): (disrupted) AB + MO4-isl1a ZDB-PUB-150401-3
- jmjd6 (jumonji domain containing 6, arginine demethylase and lysine hydroxylase): (disrupted) WT + MO2-jmjd6 ZDB-PUB-041008-11
- kdm6al (lysine (K)-specific demethylase 6A, like): (disrupted) co10Tg + MO2-kdm6al + MO3-kdm6al ZDB-PUB-150515-6
- kmt2d (lysine methyltransferase 2D): (disrupted) co10Tg + MO2-kmt2d + MO4-kmt2d ZDB-PUB-150515-6
- ldb3a (LIM domain binding 3a): (disrupted) WT + MO1-ldb3a ZDB-PUB-060921-23
- leo1 (LEO1 component of Paf1/RNA polymerase II complex): (disrupted) leo1<knu6/knu6>; vu12Tg ZDB-PUB-120702-4; (disrupted) AB + MO1-leo1 ZDB-PUB-120702-4
- linc.alien (linc RNA alien): (process quality) twu34Tg + MO1-linc.alien + MO2-linc.alien ZDB-PUB-170214-207
- linc.terminator: (process quality) twu34Tg + MO1-linc.terminator + MO2-linc.terminator ZDB-PUB-170214-207
- lmo7b (LIM domain 7b): (disrupted) WT + MO1-lmo7b ZDB-PUB-081203-21
- mdm2 (MDM2 proto-oncogene): (disrupted) mdm2<sq27/sq27> ZDB-PUB-150311-20; (disrupted) mdm2<sq26/sq26> ZDB-PUB-150311-20; (disrupted) mdm2<sq28/sq28> ZDB-PUB-150311-20; 1 more
- meis2b (Meis homeobox 2b): (disrupted) zf13Tg + MO2-meis2b ZDB-PUB-120928-16; (disrupted) zf13Tg + MO3-meis2b ZDB-PUB-120928-16
- nav3 (neuron navigator 3): (disrupted) sd7Tg + MO3-nav3 (TU) ZDB-PUB-220119-2; (disrupted) nav3<zf4144/zf4144>; zf4143Tg (TU) ZDB-PUB-220119-2
- ndrg4 (NDRG family member 4): (disrupted) WT + MO2-ndrg4 ZDB-PUB-080415-16
- nkx2-5 (NK2 homeobox 5): (disrupted) WT + MO1-nkx2.5 ZDB-PUB-080326-9
- nkx2.7 (NK2 transcription factor related 7): (disrupted) AB + MO3-nkx2.7 ZDB-PUB-090123-18; (disrupted) twu34Tg + MO3-nkx2.7 ZDB-PUB-090123-18
- nup54 (nucleoporin 54): (process quality) AB + MO1-nup54 ZDB-PUB-150122-7
- nup62l (nucleoporin 62 like): (process quality) AB + MO2-nup62l ZDB-PUB-150122-7
- pcsk7 (proprotein convertase subtilisin/kexin type 7): (disrupted) AB + MO2-pcsk7 ZDB-PUB-131202-1; (disrupted) AB + MO1-pcsk7 + MO2-pcsk7 ZDB-PUB-131202-1; (disrupted) AB + MO1-pcsk7 ZDB-PUB-131202-1; 1 more
- ppm1kb (protein phosphatase, Mg2+/Mn2+ dependent 1Kb): (disrupted) AB + MO1-ppm1kb ZDB-PUB-070330-30
- prrx1a (paired related homeobox 1a): (disrupted) in2Tg + MO2-prrx1a ZDB-PUB-170908-5
- rtf1 (RTF1 homolog, Paf1/RNA polymerase II complex component): (disrupted) rtf1<kt641/kt641> ZDB-PUB-070907-8
- ruvbl2 (RuvB-like AAA ATPase 2): (disrupted) ruvbl2<fw039k/fw039k> ZDB-PUB-021204-1
- sdc2 (syndecan 2): (disrupted) AB + MO4-sdc2 ZDB-PUB-090828-15; (disrupted) AB + MO5-sdc2 ZDB-PUB-090828-15
- smarca4a (SWI/SNF related BAF chromatin remodeling complex subunit ATPase 4a): (disrupted) smarca4a<a50/a50> (AB) ZDB-PUB-000505-15; (disrupted) smarca4a<a8/a8> (AB) ZDB-PUB-000505-15
- smyd2a (SET and MYND domain containing 2a): (disrupted) WT + MO1-smyd2a ZDB-PUB-120727-22; (disrupted) WT + MO2-smyd2a ZDB-PUB-120727-22
- smyd3 (SET and MYND domain containing 3): (disrupted) WT + MO1-smyd3 ZDB-PUB-110907-24
- spaw (southpaw): (quality) spaw<t30973> (TU) ZDB-PUB-060606-1; (decreased process quality) WT + MO1-spaw ZDB-PUB-130405-5
- tbx1 (T-box transcription factor 1): (disrupted) AB + MO2-tbx1 ZDB-PUB-100614-24
- tbx5a (T-box transcription factor 5a): (disrupted) WT + MO1-tbx5a ZDB-PUB-080415-16; (disrupted) twu34Tg + MO1-tbx5a ZDB-PUB-151216-24; (disrupted) tbx5a<m21/m21> ZDB-PUB-080415-16; 2 more
- tbx5b (T-box transcription factor 5b): (disrupted) s883Tg + MO1-tbx5b ZDB-PUB-130312-12; (disrupted) twu34Tg + MO2-tbx5b ZDB-PUB-151216-24; (disrupted) WT + MO1-tbx5b ZDB-PUB-130312-12; 1 more
- tfpi2 (tissue factor pathway inhibitor 2): (disrupted) WT + MO1-tfpi2 ZDB-PUB-141217-21; (disrupted) WT + MO2-tfpi2 ZDB-PUB-141217-21; (disrupted) WT + MO1-tfpi2 + MO2-tfpi2 ZDB-PUB-141217-21
- tnni1b (troponin I type 1b (skeletal, slow)): (process quality) AB + MO3-tnni1b ZDB-PUB-130722-20
- ubiad1 (UbiA prenyltransferase domain containing 1): (quality) ubiad1<bns31131> (TU) ZDB-PUB-060606-1
- ugdh (UDP-glucose 6-dehydrogenase): (process quality) ugdh<m310/m310> ZDB-PUB-140321-42
- unm_t30348: (quality) unm_t30348<t30348> (TU) ZDB-PUB-060606-1
- unm_t30349: (quality) unm_t30349<t30349> (TU) ZDB-PUB-060606-1
- unm_t30350: (quality) unm_t30350<t30350> (TU) ZDB-PUB-060606-1
- unm_t30351: (quality) unm_t30351<t30351> (TU) ZDB-PUB-060606-1
- unm_t30353: (quality) unm_t30353<t30353> (TU) ZDB-PUB-060606-1
- unm_t30379: (quality) unm_t30379<t30379> (TU) ZDB-PUB-060606-1
- unm_t30381: (quality) unm_t30381<t30381> (TU) ZDB-PUB-060606-1
- unm_t30411: (quality) unm_t30411<t30411> (TU) ZDB-PUB-060606-1
- unm_t30412: (quality) unm_t30412<t30412> (TU) ZDB-PUB-060606-1
- unm_t30499: (quality) unm_t30499<t30499> (TU) ZDB-PUB-060606-1
- unm_t30543: (quality) unm_t30543<t30543> (TU) ZDB-PUB-060606-1
- unm_t30544: (quality) unm_t30544<t30544> (TU) ZDB-PUB-060606-1
- unm_t30545: (quality) unm_t30545<t30545> (TU) ZDB-PUB-060606-1
- unm_t30546: (quality) unm_t30546<t30546> (TU) ZDB-PUB-060606-1
- unm_t30547: (quality) unm_t30547<t30547> (TU) ZDB-PUB-060606-1
- unm_t30550: (quality) unm_t30550<t30550> (TU) ZDB-PUB-060606-1
- unm_t30568: (quality) unm_t30568<t30568> (TU) ZDB-PUB-060606-1
- unm_t30587: (quality) unm_t30587<t30587> (TU) ZDB-PUB-060606-1
- unm_t30588: (quality) unm_t30588<t30588> (TU) ZDB-PUB-060606-1
- unm_t30591: (quality) unm_t30591<t30591> (TU) ZDB-PUB-060606-1
- unm_t30592: (quality) unm_t30592<t30592> (TU) ZDB-PUB-060606-1
- unm_t30642: (quality) unm_t30642<t30642> (TU) ZDB-PUB-060606-1
- unm_t30643: (quality) unm_t30643<t30643> (TU) ZDB-PUB-060606-1
- unm_t30644: (quality) unm_t30644<t30644> (TU) ZDB-PUB-060606-1
- unm_t30645: (quality) unm_t30645<t30645> (TU) ZDB-PUB-060606-1
- unm_t30654: (quality) unm_t30654<t30654> (TU) ZDB-PUB-060606-1
- unm_t30705: (quality) unm_t30705<t30705> (TU) ZDB-PUB-060606-1
- unm_t30706: (quality) unm_t30706<t30706> (TU) ZDB-PUB-060606-1
- unm_t30707: (quality) unm_t30707<t30707> (TU) ZDB-PUB-060606-1
- unm_t30715: (quality) unm_t30715<t30715> (TU) ZDB-PUB-060606-1
- unm_t30794: (quality) unm_t30794<t30794> (TU) ZDB-PUB-060606-1
- unm_t30795: (quality) unm_t30795<t30795> (TU) ZDB-PUB-060606-1
- unm_t30796: (quality) unm_t30796<t30796> (TU) ZDB-PUB-060606-1
- unm_t30797: (quality) unm_t30797<t30797> (TU) ZDB-PUB-060606-1
- unm_t30798: (quality) unm_t30798<t30798> (TU) ZDB-PUB-060606-1
- unm_t30803: (quality) unm_t30803<t30803> (TU) ZDB-PUB-060606-1
- unm_t30804: (quality) unm_t30804<t30804> (TU) ZDB-PUB-060606-1
- unm_t30807: (quality) unm_t30807<t30807> (TU) ZDB-PUB-060606-1
- unm_t30808: (quality) unm_t30808<t30808> (TU) ZDB-PUB-060606-1
- unm_t30809: (quality) unm_t30809<t30809> (TU) ZDB-PUB-060606-1
- unm_t30840: (quality) unm_t30840<t30840> (TU) ZDB-PUB-060606-1
- unm_t30841: (quality) unm_t30841<t30841> (TU) ZDB-PUB-060606-1
- unm_t30842: (quality) unm_t30842<t30842> (TU) ZDB-PUB-060606-1
- unm_t30843: (quality) unm_t30843<t30843> (TU) ZDB-PUB-060606-1
- unm_t30872: (quality) unm_t30872<t30872> (TU) ZDB-PUB-060606-1
- unm_t30873: (quality) unm_t30873<t30873> (TU) ZDB-PUB-060606-1
- unm_t30874: (quality) unm_t30874<t30874> (TU) ZDB-PUB-060606-1
- unm_t30875: (quality) unm_t30875<t30875> (TU) ZDB-PUB-060606-1
- unm_t30876: (quality) unm_t30876<t30876> (TU) ZDB-PUB-060606-1
- unm_t30877: (quality) unm_t30877<t30877> (TU) ZDB-PUB-060606-1
- unm_t30878: (quality) unm_t30878<t30878> (TU) ZDB-PUB-060606-1
- unm_t30879: (quality) unm_t30879<t30879> (TU) ZDB-PUB-060606-1
- unm_t30880: (quality) unm_t30880<t30880> (TU) ZDB-PUB-060606-1
- unm_t30881: (quality) unm_t30881<t30881> (TU) ZDB-PUB-060606-1
- unm_t30897: (quality) unm_t30897<t30897> (TU) ZDB-PUB-060606-1
- unm_t30898: (quality) unm_t30898<t30898> (TU) ZDB-PUB-060606-1
- unm_t30969: (quality) unm_t30969<t30969> (TU) ZDB-PUB-060606-1
- unm_t30970: (quality) unm_t30970<t30970> (TU) ZDB-PUB-060606-1
- unm_t30971: (quality) unm_t30971<t30971> (TU) ZDB-PUB-060606-1
- unm_t30972: (quality) unm_t30972<t30972> (TU) ZDB-PUB-060606-1
- unm_t30974: (quality) unm_t30974<t30974> (TU) ZDB-PUB-060606-1
- unm_t30975: (quality) unm_t30975<t30975> (TU) ZDB-PUB-060606-1
- unm_t30976: (quality) unm_t30976<t30976> (TU) ZDB-PUB-060606-1
- unm_t30977: (quality) unm_t30977<t30977> (TU) ZDB-PUB-060606-1
- unm_t31130: (quality) unm_t31130<t31130> (TU) ZDB-PUB-060606-1
- unm_t31134: (quality) unm_t31134<t31134> (TU) ZDB-PUB-060606-1
- unm_t31171: (quality) unm_t31171<t31171> (TU) ZDB-PUB-060606-1
- unm_t31173: (quality) unm_t31173<t31173> (TU) ZDB-PUB-060606-1
- unm_t31180: (quality) unm_t31180<t31180> (TU) ZDB-PUB-060606-1
- yy1a (YY1 transcription factor a): (disrupted) WT + MO1-yy1a ZDB-PUB-160301-1
- znf143b (zinc finger protein 143b): (disrupted) AB + MO1-znf143b + MO2-znf143b ZDB-PUB-120125-42

Phenotype: heart development
The process whose specific outcome is the progression of the heart over time, from its formation to the mature structure. The heart is a hollow, muscular organ, which, by contracting rhythmically, keeps up the circulation of the blood.
Identifier: GO:0007507
Parent terms: is a animal organ development; part of circulatory system development
Child terms with annotated genes: heart morphogenesis (420); endocardium development (11); heart valve development (36); endocardial cushion development (8); cardiac chamber development (25); larval heart development (1); embryonic heart tube development (387); cardiocyte differentiation (23); atrioventricular canal development (19); cardiac muscle tissue development (40); heart growth (8); cell migration involved in heart development (31); coronary vasculature development (1); cell surface receptor signaling pathway involved in heart development (3); determination of heart left/right asymmetry (428); cardiac jelly development (1)
